Organism: Mus musculus
Source: Alliance of Genome Resources curated wild-type expression
Aspect: anatomical structure

Genes expressed here (28):
- 3110099E03Rik (RIKEN cDNA 3110099E03 gene): (TS23, RNA in situ) PMID:21267068
- Ahr (aryl-hydrocarbon receptor): (TS23, RNA in situ) PMID:21267068
- Akr1c6 (aldo-keto reductase family 1, member C6): (TS23, RNA in situ) PMID:21267068
- Barx1 (BarH-like homeobox 1): (TS21, RNA in situ) PMID:7669690
- Bmp2 (bone morphogenetic protein 2): (TS24, RNA in situ) PMID:18096605
- Bmp4 (bone morphogenetic protein 4): (TS20, RNA in situ) PMID:18096605; (TS24, RNA in situ) PMID:18096605
- Bmp7 (bone morphogenetic protein 7): (TS24, RNA in situ) PMID:18096605
- Cdh11 (cadherin 11): (TS24, RNA in situ) PMID:29967341; (TS24, immunohistochemistry) PMID:29967341; 1 more
- Cxcl12 (C-X-C motif chemokine ligand 12): (TS17, RNA in situ) PMID:32319178; (TS19, RNA in situ) PMID:32319178; 1 more
- Cyp3a11 (cytochrome P450, family 3, subfamily a, polypeptide 11): (TS23, RNA in situ) PMID:21267068
- Dclk2 (doublecortin-like kinase 2): (TS23, RNA in situ) PMID:21267068
- Dlx3 (distal-less homeobox 3): (TS21, RNA in situ) PMID:7893603
- Foxc1 (forkhead box C1): (TS20, RNA in situ) PMID:33667029
- Foxc2 (forkhead box C2): (TS17, RNA in situ) PMID:33667029; (TS20, RNA in situ) PMID:33667029
- Gdf5 (growth differentiation factor 5): (TS20, RNA in situ) PMID:18096605; (TS24, RNA in situ) PMID:18096605
- Gsc (goosecoid homeobox): (TS21, RNA in situ) PMID:17586487
- Hoxa2 (homeobox A2): (TS20, knock-in reporter) PMID:9636074; (TS18, immunohistochemistry) PMID:30268353; 2 more
- Msx1 (msh homeobox 1): (TS21, RNA in situ) PMID:17586487; (TS21, RNA in situ) PMID:12701100
- Msx2 (msh homeobox 2): (TS21, RNA in situ) PMID:12701100
- Nkx3-2 (NK3 homeobox 2): (TS21, RNA in situ) PMID:17586487; (TS22, RNA in situ) PMID:17586487
- Prrx1 (paired related homeobox 1): (TS23, RNA in situ) PMID:21267068
- Rdh10 (retinol dehydrogenase 10 (all-trans)): (TS22, RNA in situ) PMID:18399539
- Runx2 (runt related transcription factor 2): (TS21, RNA in situ) PMID:17586487; (TS20, RNA in situ) PMID:17586487
- Sema3f (sema domain, immunoglobulin domain (Ig), short basic domain, secreted, (semaphorin) 3F): (TS23, RNA in situ) PMID:21267068
- Sox9 (SRY (sex determining region Y)-box 9): (TS20, RNA in situ) PMID:9636074; (TS17, RNA in situ) PMID:32319178; 3 more
- Tfap2a (transcription factor AP-2, alpha): (TS19, RNA in situ) PMID:32319178; (TS17, RNA in situ) PMID:32319178; 1 more
- Tmem132c (transmembrane protein 132C): (TS23, RNA in situ) PMID:21267068
- Tshz1 (teashirt zinc finger family member 1): (TS20, RNA in situ) PMID:17586487; (TS22, RNA in situ) PMID:17586487

Structure: middle ear mesenchyme
Identifier: EMAPA:17001
Parent terms: is a ear mesenchyme; part of middle ear
